Organism: Homo sapiens
Source: Harmonizome dataset GeneRIF Biological Term Annotations
Set type: biological term
Association: gene-biological term associations from literature-supported statements describing functions of genes
Measurement: association by literature curation

Genes (692):
SENP1, ABCB1, RAB27B, HOXD9, FANCD2, NOB1, NUS1, NCEH1, TXN, CXCL8, VEGFD, FLOT2, ZDHHC2, KLK6, EMP1, SERPINE1, HOXB7, CD74, SATB1, MGMT, SLC25A27, MAP3K7, NKX3-1, ELAVL1, MIR10B,
CCR7, MCAM, COL4A6, SNAI2, TRIM25, NRP1, MUC2, ZNF148, CCR6, LDHB, TAF6, KDR, H2AX, CHEK2, MIR335, FAP, STOML2, TWIST1, FLT1, OLFM4, MICB, CASP9, RB1CC1, STC2, MMP2,
MICA, KLF17, MMP13, SPNS2, MMP21, HSPD1, MMP8, EDNRA, GLI1, TMEM97, CXCL12, MIR20A, NOS2, SP1, LGALS2, CIP2A, HTRA2, TRPV6, KRAS, SLC3A2, EPO, BMP7, PTCH1, THBS1, TRIM29,
BRAF, S100B, IL24, PDPN, NRP2, CSF1, ITGA5, MIR143, MIR222, NOD2, NEDD9, WT1, CXCR2, CSNK1A1, FGFR3, FGA, EGR1, APAF1, FLT4, MIR200C, APC, TNFRSF6B, LTO1, HLA-G, S100A9,
BTG1, TMSB4X, CCNB1, IGFBP5, F3, GGCT, TACSTD2, TG, RUNX3, MAL, CD9, IL17A, TFF3, MIR126, TNFSF11, IL21, GRB7, APEX1, ZNF217, TCF7L2, FN1, THRB, SKIC3, ENG, MAPT,
FSCN2, MAPK7, ERBB2, SLC2A3, DPPA2, SOD2, CRIPTO, UCA1, ETV4, MIR221, CD38, IBSP, NCOA3, LLGL2, FABP5, WNT1, HLA-DQB1, BCL2, OCLN, MIR429, HOTAIR, C1QBP, SNCG, RXRA, HGF,
FABP6, CCNE1, AGR2, SPP1, SMAD7, ADAMTS1, CD70, RHOC, PGF, EGF, MMP15, KIT, BAG1, MIR34A, LOX, TMPRSS4, SERPINA3, CACNA1D, PRDX1, THY1, CCND2, B2M, TNFRSF11A, BRCA1, ADAM10,
STUB1, HSPE1, MIR205, PIK3CA, GZMB, ESR1, STAB2, NFKB1, ID1, DSC3, G3BP1, MAGEA4, GPX3, EDNRB, CD209, STAR, RET, E2F1, CDKN2A, CXCR3, MSI1, DLX4, FRAT1, DDR2, SOX2,
MMP14, MAP3K1, NR1H4, LOXL2, S100A4, MIR223, STAT3, CCL2, PTP4A3, ZBTB33, G3BP2, SCARB2, ICAM1, CTAG1B, MS4A1, WWOX, MUC4, CACYBP, MLH1, EEF1D, MYB, COL18A1, VEGFC, CD63, NAA10,
PLAUR, IL7R, MMP11, MIR92A2, LDHA, SMARCE1, ATG13, S100A8, ADAMTS9, TIMP1, NTRK2, SIRT1, MIR2861, GJA5, SELE, STARD10, FGG, MUC1, EIF4E, PER1, BLACAT1, JUP, NANOG, CXCR6, ANXA1,
MIR124-3, CDK4, NFIC, FUBP1, HOMER1, EGFR, EDN1, SLC2A1, KISS1, TNFRSF11B, MACROD1, DPYSL3, TLR4, SMAD4, CALD1, PTEN, GNA13, CXCL5, VLDLR, MIR92A1, PECAM1, TFF1, IL10, NES, AQP5,
BGN, SNCB, MIR130A, IRF3, TYMS, CXCR4, NOTCH1, CD24, COL1A1, HSPA5, IL6, MUC16, SHH, BBC3, BDNF, CXCL2, LGR5, TLR9, MIR451A, SOX18, RASSF1, MAP1LC3B, CEACAM1, KHDRBS1, PDE8A,
RAB5A, TRAP1, HEY1, IGF2BP3, FLNA, CBR3-AS1, CCL17, MAML1, LLGL1, PROX1, LINC00312, FOXO3, CRTC2, ATG10, L1CAM, FHIT, EGFL7, ERBB3, FGFR1, HIF1A, MIR452, PARP1, EPCAM, CSE1L, ACE,
CAPN2, RALBP1, ANXA3, CD4, ZEB1, MIR203A, MMP7, SFN, SMAD2, LAMA3, CAV1, EPOR, MTOR, SNCA, KRT19, DKK1, CD44, CDKN1A, PXN, GSTP1, CUL1, GALNT3, TSPAN1, STMN1, ALDH1A1,
CCN4, SRC, DNM2, SPRR2B, CDH1, NME1, CCR4, MCM7, ODC1, TNF, DPYD, SKP2, SOCS1, EPHA10, S100A11, ULK1, PLAU, KLK13, NR2C2, EFEMP1, FGF4, CCND1, CCN2, TBX3, AGTR1,
NRG1, FBXW7, CA1, AURKB, CDX2, MIR181A2, MID1, LPAR3, SCN5A, MAPK3, ANXA4, RAC1, F2RL1, BRK1, ITGB1, SERPINE2, RHOA, POSTN, PRKDC, BECN1, PIM1, SNAI1, MIR31, ERG, FOS,
CRNN, SERPINB4, CTSB, ITGAV, FXYD3, MET, HPSE, NDRG1, CLDN7, GUSB, CCR1, HMOX1, MIR155, CITED1, MX1, RB1, FGFR2, FOLH1, EIF4EBP1, TFPI2, MKI67, ALYREF, SOCS3, FUT2, FGF2,
MIR206, MIR21, HDAC1, KCNH1, CTTN, ZBTB16, CA9, MDK, SYK, MIF, HTRA1, S100A6, HSPB2, RASSF2, PTK2, BMAL1, BIRC7, RARB, RAD51, ADM, CKS1B, ETS1, TIAM1, CTNNA1, PTGS2,
LGALS3, CLDN1, RIGI, CEMIP, BIRC5, PSCA, SPARC, GHR, NDC80, BAX, ICAM3, MAPK8, STARD3, KRT34, MIR195, FGF19, MSN, LYVE1, MIR210, CDKN1B, IDO1, LEPR, STAT1, CTSD, PTTG1,
ACKR3, CA2, AGER, KIF2C, HMGB1, TYRP1, TYMP, DICER1, SERPINA1, AFP, PMAIP1, DAPK1, ANK2, IL1B, TERC, CAPG, VCAN, ADRA2B, ATM, MIR373, CCL1, TP53, HSPA9, ID2, PIWIL1,
HCN4, EP300, MTDH, GKN2, KLK3, DSG3, FOSB, ADAM17, FASLG, ERAP1, DKK3, ITGB4, MYC, LEPQTL1, CXCL1, MTA3, GLI3, DNPEP, SMAD3, ROCK1, MAGEA3, NOS3, KRT20, JAG1, RSF1,
ADIPOQ, SH2B1, IGFBP2, HMGA2, KRT17, LAMB3, MIR183, PTP4A1, PROM1, LIMA1, CDK1, PTPRG, ITPR2, ESR2, LCK, CNTN1, MIRLET7A1, IGF1R, MAGEC2, RGS16, NEWENTRY, FGF8, VIM, MTA2, PDGFRA,
PLCE1, PAX8, MAGEC1, F2R, EMSY, IL7, CDH11, TOP2A, VEGFA, PAK1, GRPR, BSG, PCNA, CTNNB1, CCN1, TERT, PSAP, CRTC1, TTN, EMP3, PDLIM7, MMP9, NUP88, SSTR4, POU5F1,
MBD1, KISS1R, POPDC1, FOXP3, ITGB6, IL27, XIAP, CCN5, EPAS1, BIRC2, PHB1, MCL1, CDH17, UBD, EZR, CCL21, GNA12, CCL19, NGF, CTNND1, LAMC2, CD82, EPHA1, DLL4, PDIA6,
CLDN4, SPHK1, UMPS, PGR, GUCY2C, ING4, AGTR2, MIR19A, RECK, KLRK1, MIR146A, FOXC2, MCM5, CCR5, HMGA1, TAGLN, KLF4, CD274, FBN2, TGFB1, CCND3, CD34, TSC2, PTPN11, GSTM3,
PTP4A2, CEACAM5, KRT9, NUMA1, CASS4, CREB1, UPP1, MCM2, HNRNPD, AQP3, LGALS1, WFDC2, ITGA3, MSLN, RYR2, CHFR, ANXA7, S100A2, CXCR5, KLF5, MRPL44, RACK1, ELF3, CCNG2, PDGFB,
AKT1, CCL22, ROS1, CRP, ANXA2, ABCG2, TNFRSF9, LAPTM4B, BAD, CCAT2, AMFR, NDRG2, RGS5, HYAL3, SERPINB3, TRIT1, CXCL13, TGFBR2, THBS2, TFF2, RRM1, LIN28B, EZH2, MDM2, BRMS1,
LZTS1, MTA1, IL1A, SERPINF1, CKS2, PTGER1, MMP1, PRKCA, SLC7A5, PPARG, PTGES3, AKT2, ZFHX3, KRT5, MIR135A1, BMI1, FAS

Gene set: node
The point on a stem at which leaves and buds are attached. (BRENDA Tissue and Enzyme Source Ontology, BTO_0001156)
